# STYX

Organism: Homo sapiens
Source: miEAA, NPInter mature

microRNAs (77):
hsa-miR-548v, hsa-miR-153-3p, hsa-miR-1184, hsa-miR-424-3p, hsa-miR-1294, hsa-miR-378b, hsa-miR-3182, hsa-miR-15a-3p, hsa-miR-107, hsa-miR-422a, hsa-miR-485-3p, hsa-miR-202-3p, hsa-miR-545-3p, hsa-miR-542-3p, hsa-miR-524-3p, hsa-miR-532-3p, hsa-miR-4500, hsa-miR-378a-3p, hsa-miR-1246, hsa-miR-16-1-3p, hsa-miR-590-3p, hsa-miR-374c-5p, hsa-miR-4275, hsa-miR-503-5p, hsa-miR-381-3p,
hsa-miR-181d-5p, hsa-miR-1293, hsa-miR-661, hsa-miR-655-3p, hsa-miR-409-3p, hsa-miR-195-3p, hsa-miR-550a-5p, hsa-miR-539-5p, hsa-miR-200b-3p, hsa-miR-186-3p, hsa-miR-141-3p, hsa-miR-337-3p, hsa-miR-15b-3p, hsa-miR-3202, hsa-miR-323a-3p, hsa-miR-27a-3p, hsa-miR-668-3p, hsa-miR-378c, hsa-miR-3154, hsa-miR-1296-5p, hsa-miR-223-3p, hsa-miR-548m, hsa-miR-520d-3p, hsa-miR-103a-2-5p, hsa-miR-582-3p,
hsa-miR-3118, hsa-miR-497-3p, hsa-miR-1284, hsa-miR-4458, hsa-miR-2052, hsa-miR-300, hsa-miR-140-3p, hsa-miR-2909, hsa-miR-370-3p, hsa-miR-27b-3p, hsa-miR-1183, hsa-miR-610, hsa-miR-128-3p, hsa-miR-183-3p, hsa-miR-2113, hsa-miR-3179, hsa-miR-6838-5p, hsa-miR-429, hsa-miR-149-3p, hsa-miR-943, hsa-miR-4307, hsa-miR-600, hsa-miR-200c-3p, hsa-miR-4328, hsa-miR-98-5p,
hsa-miR-154-3p, hsa-miR-129-2-3p
